# V5L.a

Organism: Caenorhabditis elegans
Source: Alliance of Genome Resources curated wild-type expression

Anterior daughter cell of V5L, fuses into postembryonic large hypodermal syncytium hyp7.

Genes expressed here (2):
- ztf-6 (Zinc finger protein ztf-6): (L2 larva Ce, in situ reporter) PMID:29301976; (L1 larva Ce, in situ reporter) PMID:29301976
- sox-2 (HMG box domain-containing protein;Transcription factor sox-2): (Nematoda Life Stage, RNA in situ) PMID:26153233

Further genes annotated to more specific terms (1):
pop-1

Identifier: WBbt:0004250
Parent terms: is a hyp7 precursor cell
Child terms with annotated genes: V5L.a nucleus (1)
